Organism: Sus scrofa
Source: Gene Ontology annotations
Aspect: molecular function
Evidence codes: IBA biological aspect of ancestor; IEA electronic annotation

Genes annotated directly (1):
- PHGDH: enables, IEA; IBA

GO term: phosphoglycerate dehydrogenase activity
Catalysis of the reaction: 3-phosphoglycerate + NAD+ = 3-phosphohydroxypyruvate + NADH + H+.
Identifier: GO:0004617
Parent terms: is a oxidoreductase activity, acting on the CH-OH group of donors, NAD or NADP as acceptor
